# Epithelial cell:Bone Marrow

Organism: Homo sapiens
Source: Enrichr library CellMarker Augmented 2021
Set type: marker genes of a cell type
Resource: http://biocc.hrbmu.edu.cn/CellMarker/

Genes (102):
CD14 SPI1 MS4A14 C1QB CD163 CSF2RB FGD2 IGKV4-1 FGL2 FCER1G LILRB2 MS4A6A LCP2 CYBB IRF8 FCGR3A P2RY13 KCNE3 AQP9 EPCAM MYO1F VNN2 PTPRC C1QC CD74
FCGR2B TLR2 HLA-DRB1 PTPN6 SLA CCR5 CSF3R CSF1R SIGLEC9 NFAM1 FBP1 CD86 AOAH NCF2 TLR8 CLEC12A IL1RN C1QA HCK FPR3 BIN2 LY86 FPR1 HLA-DRA LGALS9
CTSS IGSF6 CD53 FCGR3B PTAFR ITGAX GIMAP4 IL10RA IGHA1 IGKV3-20 CCR2 JAML SASH3 NCF4 IGLC2 FCGR2C MNDA ITGAM FOLR2 CYTH4 SYK PLEK SIGLEC1 FGR IGHA2
TYROBP MS4A4A APOBR CD300LF S100A8 AIF1 CLEC7A SIGLEC7 MPEG1 VSIG4 RIPK3 CLEC10A SERPINA1 C3AR1 S100A9 HK3 ITGB2 TNFSF10 LYZ IGHG2 CD300A TMEM176B ALOX5 CCR1 RNASE6
MS4A7 IGKC
